Compound: GSK-256066
Species: Homo sapiens
Database: DGIdb

Targets (4):
- PDE4A (phosphodiesterase 4A): inhibitor; ChEMBL
- PDE4B (phosphodiesterase 4B): inhibitor; ChEMBL
- PDE4C (phosphodiesterase 4C): inhibitor; ChEMBL
- PDE4D (phosphodiesterase 4D): inhibitor; ChEMBL
